# Early mesenchymal progenitor cell, Bone marrow

Organism: Mus musculus
Source: CellMarker 2.0
Tissue: Bone marrow
Condition: normal

Marker genes (6):
- Cd34 (CD34 antigen): experiment (PMID 32286228)
- Clec3b (C-type lectin domain family 3, member b): experiment (PMID 32286228)
- Gsn (gelsolin): experiment (PMID 32286228)
- Ly6a (lymphocyte antigen 6 family member A): experiment (PMID 32286228)
- Mfap5 (microfibrillar associated protein 5): experiment (PMID 32286228)
- Thy1 (thymus cell antigen 1, theta): experiment (PMID 32286228)

Papers: Single cell transcriptomics identifies a unique adipose lineage cell population that regulates bone marrow environment. eLife 2020 (PMID 32286228)
